scavenger receptor activity
Danio rerio, ZFIN single-gene phenotypes, by affected structure or process

Combining with any modified low-density lipoprotein (LDL) or other polyanionic ligand and delivering the ligand into the cell via endocytosis. Ligands include acetylated and oxidized LDL, Gram-positive and Gram-negative bacteria, apoptotic cells, amyloid-beta fibrils, and advanced glycation end products (AGEs).

Identifier: GO:0005044
Parent terms: is a cargo receptor activity
Aspect: molecular function

Genes whose perturbation gives this phenotype (2):
- stab1 (stabilin 1): (disrupted) stab1<ibl3/ibl3> ZDB-PUB-210411-8
- stab2 (stabilin 2): (disrupted) stab2<ibl2/ibl2> ZDB-PUB-210411-8
